# GOBP_ANATOMICAL_STRUCTURE_FORMATION_INVOLVED_IN_MORPHOGENESIS

Organism: Mus musculus
Source: MSigDB 2026.2.Mm, GO biological process

anatomical structure formation involved in morphogenesis

Members (1257):
Edar, Furin, Nfatc3, Myh6, Cdc42, Tpm1, Psen2, Foxh1, Egf, Gja5, Tbx6, Prickle2, Osr1, Ephb3, Relt, Foxo4, Plxnb2, Wnt7b, Cep78, Lhx2, Phox2a, Eif2ak3, Gata2, Cend1, Cfl1,
Snai1, Trim71, Dusp1, Cluap1, Camp, Mbp, Epas1, Ccl11, Gdnf, Vasp, Fjx1, Pml, Hhip, Sec24b, Dvl2, Arl6, Large1, Pdcd10, Htt, Ext1, Ubp1, Mapk14, Tbx5, Ephb2, Tgfbi,
Ctr9, Pacsin2, Gabpa, Dysf, Ephb4, Hgf, Gpc1, Hoxa1, Clic4, Hes7, Rdh10, Hspa12b, Pik3cd, Serpine1, Prkd2, Kat2a, Prok1, Tnfsf13, Actg1, Rhoa, Stil, Fgf3, Ptpn14, Tmod1, Chi3l1,
Ptgs2, Hpse, Glmn, Ascl5, Atp7a, Tnmd, Alox5, Pik3r2, Adam17, Polr1b, Cela1, Hdac7, Bcl6, Pim1, Tafa5, Anxa1, Zpbp, Tert, Nrarp, Optc, Sf3b6, Ceacam1, Micall1, Tjp1, Cnot2,
Ppp1r16b, Bmp10, Itgb3, Hoxa5, Nr2e1, Tlr2, Vtn, Ptpn18, Emcn, Agfg2, Fhl2, Col1a1, Lamb3, Med1, Mthfd1l, Actl6a, Prcp, Sp1, Npr2, Tlx2, Reck, Hbegf, Ptk2b, Plau, Hes5,
Rgcc, Hrg, Il1a, Lrp2, Itgb1, Prx, Lfng, Fsip1, Mtmr2, Kdm6b, Isl1, Nkx3-2, Tnnt3, Cib1, C3, Prkcb, Cftr, Pdcd6, Pax3, Ccr2, Hdac1, Crhr2, Celsr1, Shh, Gata3,
Tmod3, Slit2, Ptprj, Fzd6, Cited2, Parva, Pnpla6, Cxcr3, Fut1, Capsl, Rbp4, Vps13b, Stat1, Klhl6, Shroom3, Sptbn4, Mafb, Lgals3, Sema5a, Atp2b2, Angptl3, Hoxa11, Gadd45a, Eomes, Tspan18,
Il1b, Heyl, Garin3, Eng, Cc2d2a, Nus1, Kdm2b, Tmprss12, Myh11, Hc, Hoxa3, Wnt5a, Gata5, Ext2, Pllp, C6, Ang5, Ang6, Msgn1, Tm4sf1, Megf11, Ift172, Neb, Dscam, Meis1,
Spred1, Dag1, Sufu, Ywhaz, Mmp8, Ntrk1, Nfix, Il10, Foxn4, Rgma, Hdac9, Mia3, Lmod1, Garin1b, Neurog1, Igsf3, Anxa2, Hsbp1, Cntnap1, Wdr74, Adrb2, Sptbn1, Mir329, Krit1, Deaf1,
Arhgap35, Fgf18, Cgnl1, Itgb8, Ptgis, Ugt8a, Tubb1, Leo1, Itgb2, Glul, Myom2, Atf2, Irx3, Foxc1, Sec1, Axin2, Prox2, Brd2, Fgfr2, Slc44a4, Vstm4, Mybpc2, Nfatc4, Crb1, Ppp1r15a,
Cxcl12, Tet1, Cobl, Perp, Ldb1, Qki, Gata1, Tgfbr2, Ttll1, Akap13, Zeb2, Fbln5, Or10j5, Nox1, Stra6, Nectin2, Gatad2a, Cyp1b1, Ninj1, Nanog, Tbx20, Kdm2a, Akt3, Myl9, Flt1,
Rbm20, Fn1, Ctnnb1, Hyal1, Ccr3, Cysltr1, Hipk1, Pfn1, Ccdc38, Jam3, Rogdi, Nup50, Edn2, Zfp385a, Ahr, Prl2c2, Tbxa2r, Kctd10, Nfe2l2, Lemd3, Ttn, Tmem215, Zfp219, Foxa2, Dusp5,
Naxe, Sdc4, Wasf2, Cdk5r1, Mir126b, Agfg1, Ctnnd1, Tnrc6c, Gata6, Tcf21, Matr3, Adgrb1, Col18a1, Ercc2, Egr2, Pf4, Myl2, Plcg1, Sfrp1, Efna3, Fbn2, Rxra, Tmf1, Smad2, Ang2,
Nfib, Xirp1, Mag, Fyn, Hipk2, Clec1b, Tbx18, Sirt1, Hhex, Hnf1a, Nfkb2, Csf1r, Map2k5, Ptprb, Csrp2, Cav3, Klf5, Ndnf, Klf2, Stab1, Nog, Smarcd3, Notch1, Tbx1, Xrcc2,
Mylk4, Col12a1, Crb2, Wnt6, Bbs4, Fgf10, Tnfrsf12a, Notch3, Enah, Smad3, Mkx, Gdf7, Mmp2, Ccdc134, Lmod3, Cdx2, Kdm4c, Zic5, Tal1, Nop2, Stk4, Fbxw7, Synj2bp, Tmem100, Btg1,
Nfasc, Rela, Csprs, Pdgfra, Vps33a, Ssbp3, Tctn1, Lif, Prkaca, Cep290, Chrd, Tie1, Hspb1, Fgf2, Actn1, Hesx1, Zpbp2, Ccdc136, Dlc1, Epn2, Ptch1, Mecp2, Pik3cb, Hmga2, Pef1,
Rab23, Lrrc78, Rora, Zfpm1, Foxp2, Ror2, Mir216b, Fzd3, Prl7d1, Ift57, Pdgfrb, Pdpk1, Ang, Rasa1, Plxna1, Il12a, Kif16b, Poc1b, Pfn4, Bcl3, Luzp1, Nle1, Myoz2, Cemip2, Zic2,
Fgf8, Col6a1, Tbx4, Cxcr4, Hopx, Fam20a, Smarca1, Ift88, Bloc1s6, Mir216a, Mtdh, Col5a1, Zp3, Gab1, Pdcl3, Nectin1, Prkar1a, Amotl2, Gnpat, Ar, Nkx2-1, Adtrp, Sfrp2, Wnt3a, Vash1,
Otop1, Mfsd6l, Adgrf2, Amotl1, Txnrd1, Cx3cr1, Pkd1, Gpld1, Tmed2, Krt19, Whrn, Mboat7, Brpf1, Ptpn11, Spaca1, Pbrm1, Thbs1, Tnn, Mapk3, Agtr1a, Scg2, Grhl2, Tbx3, Rfx2, Ecm1,
Ndp, Myoz3, Gli2, Cd93, Hoxc11, Amtn, Nav2, Cdh1, Adamts9, Sox2, Rara, Ppp3r1, Agt, Agtpbp1, Stk3, Prok2, Traf6, Cldn5, Gata4, Psg22, Rnh1, Nfatc1, Foxb1, Ophn1, Robo2,
Dcaf17, Fig4, Tulp3, Nrg3, Ppp2r3a, Paf1, Gli3, Klhl12, Pknox1, Prox1, Mybpc1, Cfl2, Adam12, Sp100, Slc12a2, Tnnt2, Dspp, Pax6, Cfh, Col8a1, Podxl, Flnc, Tcf15, Zic3, Loxl2,
Mydgf, Wars1, Pde3b, Wdr83, Pik3r6, Nf2, Ism1, Bcam, Pcdh8, Adgra2, Supt6, Mmp15, Col3a1, Foxf1, Twist1, Serpinf1, Psen1, Cd34, Ccdc28a, Tfap2c, Tgif1, Meox2, Dmrt2, Dcx, Palb2,
Fam222a, Rnf213, Tnfsf13b, Ago2, Sf3b1, Srpk2, Hoxb1, Kbtbd8, Col4a1, Map2k1, Vangl2, Pramel7, Cul3, Lama3, Eya1, Myh10, Ptk2, E2f8, Plk2, Vegfd, Atp2b4, Pten, Cnot3, Kdm6a, Tppp,
Tifab, Hoxd11, Akt1, Shc1, Uts2r, Prkd1, Epha1, Sash1, Col11a1, Mks1, Lmod2, Il17f, Pkn1, Pitx2, Axin1, Gdf3, Tbx19, Ankrd23, Dcn, Sox18, Macf1, Flna, Six1, Cyp27b1, Pank2,
Tcof1, Slc9a8, Gba1, Sphk1, Atp5f1b, Dkk1, Hey2, Esrrb, Grhl3, Bmerb1, Ptf1a, Pofut1, Robo4, Hk2, Cd9, Gdf2, Mir27a, Fgfbp1, Kif26b, Elk3, Lef1, Mthfr, Rs1, Nodal, Pnldc1,
Pofut2, Spint1, Six2, Rarg, Foxj1, Itga2b, Rbm46, Rbpj, Ovol2, Pax8, Pafah1b1, Armc5, Nr4a3, Spint2, Fmn1, Reln, Tnnt1, Bmp2, Col4a3, Klhl41, Fgfr4, Cdk5r2, Plxnd1, Fat3, Dll4,
Wls, Hdac5, Slc40a1, Slc39a12, Map3k7, Rtn4, Tmod4, Mmp20, Mixl1, Wnt11, Fasl, Ets1, Nr4a1, Smarca5, C5ar1, Fzd5, Notch4, Wnt2, Tfap2b, Fzd8, Rhob, Flvcr2, Pmp22, Hmox1, Gpi1,
Hdac2, Ngp, Acta1, Fkbpl, Itgav, Tspan12, Dusp4, Wnt3, Tmem201, Ripply1, Tead4, Spag6l, Fzd7, Sp3, Ret, Hes1, Sdk2, Taf10, Cntn1, Pgk1, Csrp3, Efna1, Dlx5, Adipor2, Aldh1a3,
Hgs, Sall4, Nbeal2, Msx2, Apela, Sirt6, Scrib, Skor2, Gpr15, Sbpl, Ccm2, Ccn1, Tlr3, Lhx1, Wnt9b, Cylc2, Ttc21b, Atxn2, Vhl, Clic3, Ednra, Ecscr, Ahdc1, Mpig6b, Ccn6,
Pikfyve, Itgb4, Cd40, Odaph, Acrbp, Atoh8, Coq7, Lepr, Tcirg1, Cnot1, Ddah1, Wdr72, Fam20c, Sema3e, Fhod3, Nebl, Rras, Sox9, Ccl2, Prkdc, Adgrb2, Abi1, Hectd1, Slc1a1, Wt1,
Fkbp1a, Tsc1, Angpt1, Rock1, Sparc, Nr5a2, Trp63, Dusp2, Ccn3, Nppc, Myoz1, Wnk1, Tfap2a, Calb1, Sdk1, Atp8a2, Acvr1, Nos3, Mapk7, Irx1, Bcl2l11, Enpp1, Tgfa, Ccl24, Hs6st1,
Rapgef3, Grem1, Col4a2, Bmper, Wdr1, Add1, Shank3, Tenm4, Cxcl10, Neurl2, Mfng, Hoxb3, Lats1, Synpo2l, Adm2, S100a1, Tpm4, Sox8, Minar1, Macroh2a1, Aqp1, Prdm14, Pxn, Cma1, Pdcl2,
Ramp1, Bmp7, Ets2, Ldb3, Apaf1, Mios, Etv2, Vegfc, Hif1a, Apold1, Rrp7a, Ccnb1ip1, Mir24-1, Mdk, Abl2, Pgm5, Fzd4, Ngfr, Sox17, Plxna3, Pla2g3, Tbx2, Pik3c2a, Foxc2, C1galt1,
Gtf2i, Bysl, Inhba, Wnt4, Grb2, Mmrn2, Lemd2, Casq2, Ramp2, Ppara, Sbp, Cthrc1, Smarca4, Sec23ip, Itga5, Mir27b, Garin1a, Vdr, Jmjd6, Col5a2, Mypn, Slc31a1, Rasip1, Ifitm1, Specc1l,
Mib1, Jcad, Ptprm, Pln, S1pr1, Setd2, Epb41l5, Lrg1, Pax1, Eda, Ripply2, Prkca, Jmjd8, Ecsit, Angpt2, Vezf1, Irx6, Prom1, Srf, Tcf4, Sema6a, Fuz, Adra2b, Foxd3, Vps4b,
Itgax, Rala, Igf2, Tgm2, Klf4, Mfn2, Actc1, Adam8, Ghsr, Uspl1, Sall1, Dlx6, Ulk1, Mylk3, Cnmd, Cdk20, Dab2ip, Grid2, Mfsd14a, Sat1, Olfm1, Enam, Cdc73, Socs7, Bmp5,
Cfap65, Smoc2, 2210016L21Rik, Pou2f1, Mesp1, Myf6, Gnai2, Il12b, Otx2, Ccl5, Ppp3cb, Enpep, Tgfbr1, Phactr4, Thbs3, Hand2, Plg, Rtf1, Actl7a, Lhx5, Tcap, Spem1, Emilin1, Itga3, E2f2,
Adgrg1, Rock2, Cd160, Trp53, Bmp4, Spem3, Tbc1d20, Lrp6, Cybb, Cfap20, Itgb1bp1, Slc4a2, Nrxn1, Xbp1, Kndc1, Ptk7, Tigd5, Zfp354c, Nrp2, Gja1, Junb, Acvr2b, Egln1, Plec, Mybpc3,
Cflar, Clec14a, Spink2, Wnt7a, Thbs4, Uts2, Casq1, Otulin, Cdx1, Epb41l3, Pik3cg, Acvrl1, Frs2, Id1, Stat3, Faim2, Actl9, Gsc, Abcg2, Cdh13, Fgfr1, Pals1, Prkacb, Opa1, Pou5f1,
Prickle1, Izumo3, Lep, Mpl, Aplnr, Sox11, Sh2b3, Mxi1, Dmp1, Thbs2, Apoh, B4galt1, Atm, Cecr2, Rpl7l1, Abl1, Npr3, Tbr1, Zc3h12a, Mcam, Mycbpap, Six4, F3, Brca1, Dicer1,
Rps7, Lrp8, Pxdn, Nckap1, Tgfbr3, Fbn1, Cep70, Zfpm2, Epn1, Cx3cl1, Notch2, Ift52, Srpx2, Meox1, Pkm, Sema3c, Dll1, Folr1, Aggf1, Emp2, E2f7, Eqtn, Plcd1, St14, Casp3,
Tgfb2, Hnf1b, Yjefn3, Col2a1, Amot, Ccn2, Ipmk, Pik3r3, Nkx3-1, Bpifb4, Cdk5, Hs2st1, Anxa3, Pgf, Spry2, Ckap5, Tgfb1, Mef2c, Slc25a46, Lias, Minar2, Ihh, Mir23a, Csrp1, Amelx,
Arid1a, Tmod2, Irx2, Edn1, Lamb1, Egr3, Meis3, Cysltr2, Jup, Mesp2, Sema4c, Plcd3, Klk4, AU040320, Bcl10, Kdr, Ago1, Tnfaip3, Mthfd1, Ackr3, Adgrg6, Card10, Thy1, Foxd1, Wnt1,
Ptpn6, Slc24a4, Exoc4, Chad, Rbm15, Smad4, Brd3, Foxo1, Sox7, Ncmap, Dkk4, Itga8, Flt4, Poglut1, Gnas, Myh9, Spry1, Emc10, Wars2, Rab1a, Agtr1b, Pparg, Flii, Ntf5, Cxcr2,
Adprhl1, Csf3r, Smpd3, Mfap2, Vash2, Hspb6, Grn, Pak4, Nras, Ehf, Lmo4, Med12, Myom3, Mybph, Psap, Bmpr2, Gbx2, Ccl12, Mapk1, Ncl, Elf5, Alx1, Foxj2, Ada, Ang4,
Tnfrsf13c, Aldh1a1, Ulk4, Twsg1, Fgf9, Rhoj, Prkx, Mir23b, Cdh5, Rspo3, Txnrd3, Adgrb3, Adm, Adamts1, Tbpl1, Cnnm4, Hmgb1, Tnf, Ptn, Runx1, Rtl1, Nkx2-5, Dll3, Mmp9, Smad1,
Epha2, Nf1, Cd36, Hand1, Myom1, Pecam1, Kif20b, Ccbe1, Tlx1, Robo1, Stim1, Hoxb13, Epgn, Jun, Efnb2, Atp8b1, Itgb6, Tsc2, Nrap, Gpx1, Creb3l1, Sema4a, Cd59a, Smo, Esm1,
Erap1, Pax2, Chn2, Capn3, Cacna1a, Pcdha9, Chrna7, Igfbp7, Epo, Fam209, Sulf1, Ephb1, Gng5, Herc1, Becn1, Ghrl, Cbln1, Angpt4, Ccdc42, Cav1, Sars1, Rc3h1, Actn2, Emilin2, Ehd4,
C3ar1, Krt8, Dchs1, Msx1, T, Snai2, Dsg2, Ift122, Ace, Cylc1, Mir24-2, Casp8, Map2k2, Skil, Abca2, Lrrc32, Hey1, Gpr4, Rdh13, Itga2, Slc32a1, Tek, Gna13, Foxa1, Scx,
Pdgfa, Sdccag8, Nrp1, Lats2, Calcrl, Abcc8, Nolc1, Fgf1, Myf5, Unc13d, Tead2, H2-DMa, Il18, Pthlh, Ski, Pdpn, Sppl2c, Vegfa, Wnt10b, Bmpr1a, Cavin4, Plxna2, Vegfb, Mmp14, Tnfrsf1a,
Sox30, Jak1, Mir217, Wnt2b, Ep300, Stard13, Hoxa7

Exact source: GO:0048646
